Organism: Homo sapiens
Source: ChEA3 tissue library, innate immunity
Content: genes co-expressed with the factor in samples of this tissue

Co-expressed genes (300):
ZNF33B, ZNF862, SYNE2, LARGE1, HSD11B1L, CTD-2207O23.12, SUN1, LRRN2, ZNF470, MPPED2, ZBTB37, CTD-2192J16.17, NCOA6, HID1, STX16-NPEPL1, PGBD1, CNKSR2, ZSCAN12, ENTPD4, ADAMTS6, KB-1027C11.4, CCDC191, RP1-283E3.4, ATP8A2, AHSA2P,
RGN, RMDN1, HUNK, ZDHHC23, GNAL, PNISR, FAM169A, WNT7B, ELP1, CFAP100, SLC35E2A, SCUBE2, DMTF1, GLYATL1P2, BCO1, NXPE3, EGFEM1P, APPBP2, UBA5, ZNF678, ARHGEF4, ZMYM1, ARGLU1, RP11-93I21.2, CACNA1G,
RNF146, SSBP2, CCDC82, RYR3, TUNAR, PLIN1, FAM218A, ZNF599, CEACAMP3, ADH1C, TTC21A, ZNF275, KIF27, VSNL1, TANC1, FAM27D1, ZNF549, PABPC1P6, CACNA1I, AJAP1, CTD-2350C19.5, PABPC1P8, PABPC1P12, RP11-161H23.8, RP11-1217F2.22,
PSMD10P1, PABPC1P13, UBTFL5, CTD-3018O17.5, AC093166.2, OR1E1, OR4C9P, RP11-10F11.3, PABPC1P9, CTC-352P4.1, DSG1, IGHV3-20, PTAR1, STIM1, RP11-156G14.6, AL355480.1, WDR27, CTD-2611O12.6, GFOD3P, MARK2P4, AC002310.10, ARID2, ICA1L, RP11-201O14.1, ABCA8,
PRKCE, RP11-241F15.1, CRYBA1, RP11-395P16.1, MTND5P19, ZNF778, KIRREL3, RP13-1056D16.2, AC011330.5, SCAI, AC233755.2, CCDC40, CREBZF, SVOP, AFF3, XKR4, RP11-314N13.10, PCNAP3, RP11-674I16.2, CCDC85C, ELK4, ZFP14, RPGRIP1L, ANO8, EEF1DP1,
RHOJ, UBTFL1, CDH20, RP11-737O24.3, NRAP, RIMKLA, PRKD1, VAMP2, PHF10, ZFP30, NRIP2, PCNX4, PCMTD2, IDS, PSMC1P5, TBC1D3B, DPF1, SPATA6, CALN1, RBM6, TTPAL, ABCA2, IGKV3-11, XXBAC-B33L19.15, AS3MT,
LRRC37A11P, C12orf42, GOLM2, PACRGL, RP11-822E23.6, ACSM1, DDX17, TTLL7, FDPSP8, CSNK1E, RBM11, LRRC49, DISP2, NKTR, GABRG3, RPL23AP75, CFL1P5, TSHZ2, PABPC1L2A, MTND5P9, CROCC, HSPE1P27, CH17-258A22.4, ZBTB18, SREK1,
SRSF5, TENT5C, SETP10, SENP7, NBAS, SCN1A, AP3B2, TTC14, SLC35E2B, PYGO1, LDLRAD4, ZNF558, PSIP1, SYT16, ZNF738, YPEL1, SYNE1, DNAH10OS, TBC1D29P, DYNC1LI2, RALGPS1, TTC17, TLL2, ASAP3, IFT172,
PRKCZ, RABL2B, SLC25A36, OBSCN, LTBP4, CSAD, RP1, OAZ3, DMRT1, DDX5, PDE4D, NEGR1, CEP104, KCTD1, AASS, TMEM8B, ATRX, GLRA1, ARL9, BCLAF3, SETBP1, GABBR1, PAIP2B, SEC61A2, GLRA3,
DUX4L45, PTK7, PCDHA4, CASC3, CFAP263, ARHGEF9, KCNK2, RBM5, ZNF385D, ZNF334, CCDC14, SYT5, RP11-15B24.5, IFT57, CRYZL1, PNN, OGA, OR13E1P, BBIP1, GPRASP3, DYNC2I1, IL11RA, ST6GAL2, FAXC, USP9Y,
CRIPAK, RPL39P36, TGIF2, TLCD5, MAST1, RP11-648O15.1, FAM27E3, LLNLR-285B5.1, CAPRIN2, DYNC2LI1, SLITRK5, RAPGEF4, SOX4, CRB1, LUC7L3, BRWD1, MACROD2, ST8SIA1, PPIL6, CHGB, ZNF770, KCNH8, NFIB, ZC3H6, RAB33B,
GPR173, RAB11FIP3, FRRS1L, ACSM3, CTD-2616J11.11, ARMCX4, NOVA1, GJC1, BBS1, RP11-159F24.2, MPRIP, GTF2IRD2B, KLHL7, STK36, CCDC180, KLHDC2, CELF5, DAG1, KDM3A, SLC4A3, VAPB, ALDH7A1, ZBED5, MDH1B, PPP2R5B

Transcription factor: ZMAT1 (zinc finger matrin-type 1)
